Disease: Weight Gain
Species: Homo sapiens
Database: Comparative Toxicogenomics Database
Identifier: MESH:D015430

Marker or mechanism genes (108):
- CALM1 (calmodulin 1): PMID 19030233
- MAPT (microtubule associated protein tau): PMID 29203278
- DYNC1LI2 (dynein cytoplasmic 1 light intermediate chain 2): PMID 19030233
- PAKAP: PMID 19030233
- SERPINB6A: PMID 19030233
- APBB2 (amyloid beta precursor protein binding family B member 2): PMID 19030233
- GRB14 (growth factor receptor bound protein 14): PMID 19030233
- SCD5 (stearoyl-CoA desaturase 5): PMID 19030233
- IGFBP5 (insulin like growth factor binding protein 5): PMID 19030233
- HTR2C (5-hydroxytryptamine receptor 2C): PMID 19434072, 19997080
- PRKD3 (protein kinase D3): PMID 19030233
- AHR (aryl hydrocarbon receptor): PMID 27020609, 30813227, 31306034, 36029422
- ZDHHC2 (zDHHC palmitoyltransferase 2): PMID 19030233
- FSTL1 (follistatin like 1): PMID 19030233
- SPTBN1 (spectrin beta, non-erythrocytic 1): PMID 19030233
- HDHD2 (haloacid dehalogenase like hydrolase domain containing 2): PMID 19030233
- MAP4 (microtubule associated protein 4): PMID 19030233
- CAVIN1 (caveolae associated protein 1): PMID 19030233
- GH1 (growth hormone 1): PMID 17372281
- SESTD1 (SEC14 and spectrin domain containing 1): PMID 19030233
- POMC (proopiomelanocortin): PMID 4367732, 6143199
- MYO10 (myosin X): PMID 19030233
- NPR3 (natriuretic peptide receptor 3): PMID 19030233
- IQGAP1 (IQ motif containing GTPase activating protein 1): PMID 19030233
- ACE (angiotensin I converting enzyme): PMID 25322899
- LEPR (leptin receptor): PMID 15809509, 29143802, 29988851, 36066211, 36880193
- HCRT (hypocretin neuropeptide precursor): PMID 27071101
- ME1 (malic enzyme 1): PMID 19030233
- ABCG1 (ATP binding cassette subfamily G member 1): PMID 17194745
- FEZ2 (fasciculation and elongation protein zeta 2): PMID 19030233
- ADIPOQ (adiponectin, C1Q and collagen domain containing): PMID 12860835
- TSEN2 (tRNA splicing endonuclease subunit 2): PMID 19030233
- MEST (mesoderm specific transcript): PMID 19030233
- MAPRE1 (microtubule associated protein RP/EB family member 1): PMID 19030233
- COPG2 (coat protein complex I subunit gamma 2): PMID 19030233
- TPM4 (tropomyosin 4): PMID 19030233
- IDO1 (indoleamine 2,3-dioxygenase 1): PMID 27020609
- NEK7 (NIMA related kinase 7): PMID 19030233
- GPR55 (G protein-coupled receptor 55): PMID 30148676
- IPO11 (importin 11): PMID 19030233
- OXT (oxytocin/neurophysin I prepropeptide): PMID 18562099
- ANXA5 (annexin A5): PMID 19030233
- ARHGEF12 (Rho guanine nucleotide exchange factor 12): PMID 19030233
- FBLN2 (fibulin 2): PMID 19030233
- A: PMID 37769864
- STIM2 (stromal interaction molecule 2): PMID 19030233
- LARGE1 (LARGE xylosyl- and glucuronyltransferase 1): PMID 19030233
- MMP12 (matrix metallopeptidase 12): PMID 19030233
- NDC1 (NDC1 transmembrane nucleoporin): PMID 19030233
- RPS28 (ribosomal protein S28): PMID 19030233
- RAMP2 (receptor activity modifying protein 2): PMID 19030233
- MPRIP (myosin phosphatase Rho interacting protein): PMID 19030233
- MYO1B (myosin IB): PMID 19030233
- VIM (vimentin): PMID 19030233
- FGF1 (fibroblast growth factor 1): PMID 19030233
- LPGAT1 (lysophosphatidylglycerol acyltransferase 1): PMID 19030233
- NID1 (nidogen 1): PMID 19030233
- PALLD (palladin, cytoskeletal associated protein): PMID 19030233
- BCAT1 (branched chain amino acid transaminase 1): PMID 19030233
- CD36 (CD36 molecule (CD36 blood group)): PMID 19030233
- DNAH11 (dynein axonemal heavy chain 11): PMID 19030233
- KCNMB1 (potassium calcium-activated channel subfamily M regulatory beta subunit 1): PMID 27288421
- SLU7 (spliceosome associated SLU7): PMID 19030233
- FGGY (FGGY carbohydrate kinase domain containing): PMID 29220483
- PIK3CA (phosphatidylinositol-4,5-bisphosphate 3-kinase catalytic subunit alpha): PMID 19030233
- GSN (gelsolin): PMID 19030233
- RFNG (RFNG O-fucosylpeptide 3-beta-N-acetylglucosaminyltransferase): PMID 19030233
- ANXA2 (annexin A2): PMID 19030233
- PCYOX1 (prenylcysteine oxidase 1): PMID 19030233
- CNR1 (cannabinoid receptor 1): PMID 20107430
- RYK (receptor like tyrosine kinase): PMID 19030233
- FBXO21 (F-box protein 21): PMID 19030233
- CAV1 (caveolin 1): PMID 19030233
- PRPS1 (phosphoribosyl pyrophosphate synthetase 1): PMID 19030233
- APP (amyloid beta precursor protein): PMID 19030233
- AKR1C2 (aldo-keto reductase family 1 member C2): PMID 25322899
- EZH2 (enhancer of zeste 2 polycomb repressive complex 2 subunit): PMID 30971429
- KCNMA1 (potassium calcium-activated channel subfamily M alpha 1): PMID 27605626
- INSIG2 (insulin induced gene 2): PMID 18195716, 20373477
- DRD2 (dopamine receptor D2): PMID 20375926
- ZWILCH (zwilch kinetochore protein): PMID 19030233
- VPS13D (vacuolar protein sorting 13 homolog D): PMID 19030233
- RPS8 (ribosomal protein S8): PMID 19030233
- NUS1 (NUS1 dehydrodolichyl diphosphate synthase subunit): PMID 33812996
- CLIC4 (CLIC family member 4): PMID 19030233
- LBP (lipopolysaccharide binding protein): PMID 19030233
- GDF15 (growth differentiation factor 15): PMID 19030233
- GHRL (ghrelin and obestatin prepropeptide): PMID 16493877, 33301842
- CTSD (cathepsin D): PMID 19030233
- FTO (FTO alpha-ketoglutarate dependent dioxygenase): PMID 25322899
- MMP2 (matrix metallopeptidase 2): PMID 25322899
- CYP2D6 (cytochrome P450 family 2 subfamily D member 6 (gene/pseudogene)): PMID 19997080
- SIPA1L1 (signal induced proliferation associated 1 like 1): PMID 19030233
- LEP (leptin): PMID 15070752, 15809509, 17502770, 19716478, 21561152
- DDO (D-aspartate oxidase): PMID 16525061
- NFE2L2 (NFE2 like bZIP transcription factor 2): PMID 35204086
- HYCC2 (hyccin PI4KA lipid kinase complex subunit 2): PMID 19030233
- NDUFB9 (NADH:ubiquinone oxidoreductase subunit B9): PMID 19030233
- OSBPL8 (oxysterol binding protein like 8): PMID 19030233
- SEPSECS (Sep (O-phosphoserine) tRNA:Sec (selenocysteine) tRNA synthase): PMID 19030233
- TNF (tumor necrosis factor): PMID 20521320
- SETBP1 (SET binding protein 1): PMID 19030233
- GH: PMID 17372281
- SORBS2 (sorbin and SH3 domain containing 2): PMID 19030233
- ACADM (acyl-CoA dehydrogenase medium chain): PMID 19030233
- RPL28 (ribosomal protein L28): PMID 19030233
- GNB3 (G protein subunit beta 3): PMID 16141801
- SPARC (secreted protein acidic and cysteine rich): PMID 19030233

Therapeutic target genes (12):
- IFNA2 (interferon alpha 2): PMID 31299271
- IL7 (interleukin 7): PMID 20376352
- LEP (leptin): PMID 15070752, 15809509, 17502770, 19716478, 21561152
- METRNL (meteorin like, glial cell differentiation regulator): PMID 30213948
- MIR21A: PMID 26996129
- MRTFA (myocardin related transcription factor A): PMID 33779332
- PPARD (peroxisome proliferator activated receptor delta): PMID 20176998
- PYCARD (PYD and CARD domain containing): PMID 24508291
- SCD (stearoyl-CoA desaturase): PMID 21661758
- SRI (sorcin): PMID 33930463
- STS (steroid sulfatase): PMID 24497646
- TERT (telomerase reverse transcriptase): PMID 39265716
